# U6 snRNA 3'-end processing

Organism: Macaca mulatta
Source: Gene Ontology annotations
Aspect: biological process
Evidence codes: IBA biological aspect of ancestor; IEA electronic annotation

Any process involved in forming the mature 3' end of a U6 snRNA molecule.

Genes annotated directly (2):
- TUT1 (terminal uridylyl transferase 1, U6 snRNA-specific): involved in, IEA
- USB1 (U6 snRNA biogenesis phosphodiesterase 1): involved in, IBA; IEA

Identifier: GO:0034477
Synonyms: U6 snRNA 3' end processing
Parent terms: is a snRNA 3'-end processing
